Organism: Homo sapiens
Source: Harmonizome dataset GeneRIF Biological Term Annotations
Set type: biological term
Association: gene-biological term associations from literature-supported statements describing functions of genes
Measurement: association by literature curation

Genes (49):
- YY1 (YY1 transcription factor)
- HLA-C (major histocompatibility complex, class I, C)
- PTGS2 (prostaglandin-endoperoxide synthase 2)
- BHLHE40 (basic helix-loop-helix family member e40)
- CRYGD (crystallin gamma D)
- SMAD3 (SMAD family member 3)
- PDE10A (phosphodiesterase 10A)
- VEGFA (vascular endothelial growth factor A)
- TGFB1 (transforming growth factor beta 1)
- HLA-B (major histocompatibility complex, class I, B)
- GPR132 (G protein-coupled receptor 132)
- CA2 (carbonic anhydrase 2)
- TP53 (tumor protein p53)
- ATP2A2 (ATPase sarcoplasmic/endoplasmic reticulum Ca2+ transporting 2)
- ATXN2 (ataxin 2)
- MYO7A (myosin VIIA)
- RASSF1 (Ras association domain family member 1)
- S100A4 (S100 calcium binding protein A4)
- SLC2A9 (solute carrier family 2 member 9)
- MSH2 (mutS homolog 2)
- PLN (phospholamban)
- HCN2 (hyperpolarization activated cyclic nucleotide gated potassium and sodium channel 2)
- SELP (selectin P)
- EGFR (epidermal growth factor receptor)
- PRKN (parkin RBR E3 ubiquitin protein ligase)
- CYGB (cytoglobin)
- MSH6 (mutS homolog 6)
- GCG (glucagon)
- HLA-A (major histocompatibility complex, class I, A)
- SELL (selectin L)
- FAS (Fas cell surface death receptor)
- NR5A2 (nuclear receptor subfamily 5 group A member 2)
- KLK3 (kallikrein related peptidase 3)
- FLT1 (fms related receptor tyrosine kinase 1)
- NEWENTRY
- PPP2R1B (protein phosphatase 2 scaffold subunit Abeta)
- HLA-G (major histocompatibility complex, class I, G)
- DRD3 (dopamine receptor D3)
- SOD1 (superoxide dismutase 1)
- HBB (hemoglobin subunit beta)
- HAMP (hepcidin antimicrobial peptide)
- CST3 (cystatin C)
- APP (amyloid beta precursor protein)
- PKM (pyruvate kinase M1/2)
- SELPLG (selectin P ligand)
- SMARCAL1 (SNF2 related chromatin remodeling annealing helicase 1)
- INS (insulin)
- NOTCH4 (notch receptor 4)
- AMH (anti-Mullerian hormone)

Gene list: fluctuations
